Organism: Drosophila melanogaster
Source: FlyEnrichr library GO Biological Process GeneRIF
Set type: genes linked to the term through PubMed papers that mention both

Genes (12):
Sdc, robo3, fra, robo1, Atg16, Rac1, Cdc42, sli, Mp, comm, hop, robo2

Gene list: regulation of Roundabout signaling pathway (GO:0035386)
